# endocytosis involved in viral entry into host cell

Organism: Homo sapiens
Source: Gene Ontology annotations
Aspect: biological process
Evidence codes: IBA biological aspect of ancestor; IDA direct assay; IEA electronic annotation; IMP mutant phenotype

Any endocytosis that is involved in the uptake of a virus into a host cell.

Genes annotated directly (3):
- TPCN1 (two pore segment channel 1): involved in, IMP PMID:25722412; IEA
- JPT2 (Jupiter microtubule associated homolog 2): involved in, IDA PMID:15094197
- TPCN2 (two pore segment channel 2): involved in, IMP PMID:25722412; IBA; IEA

Further genes annotated to more specific terms (10):
RNASEK, CAV2, EPS15, SIGLEC1, CAV1, PIKFYVE, DPP4, CTSL, CLEC4M, ACE2

Identifier: GO:0075509
Synonyms: viral penetration via endocytosis followed by endosome disruption; virus endocytosis by host
Parent terms: is a symbiont entry into host cell
Child terms with annotated genes: receptor-mediated endocytosis of virus by host cell (11)
